Organism: Homo sapiens
Source: Harmonizome dataset GEO Signatures of Differentially Expressed Genes for Diseases
Set type: disease perturbation
Association: gene-disease associations by differential expression of gene following disease perturbation
Measurement: gene expression by microarray

Increased expression (300):
PSMA6 PHRF1 VWA3A PDSS2 LRRC47 TMEM147 MED4 RPL8 CPSF4 INPP5E HDGF PGPEP1L CHRNA3 PLAC1 THOC5 EIF3G SUV39H1 ZNF773 PIH1D1 ADRA2C LHB ADIPOR2 FBL UMODL1 INTS9
CELA3B GCM1 GRK2 GPATCH4 SLC38A9 FCF1 H2AX PPM1N CDH23 KCNJ4 C1orf210 ABHD16A LOC101928761 CAPN11 MST1 MTMR3 ALPP CDAN1 MYH6 AKAP5 RPL18A ATP1B4 CFAP70 RPS29 LRIT1
PRKN TAF9 TFAM CTSF DYM LRRC8A SAC3D1 TRMT10C CHRNB4 INTS7 COQ9 DBH OGFR IMP3 TFE3 DPF3 SDAD1 RPL24 CD4 VWA3B CRY2 MLST8 PNPO FAM131C RPS23
PRDM9 ZNF32 PDE6H RPS15 RGS3 DNAI4 AIPL1 HS3ST3B1 SSBP4 ITPA ANXA2 PDILT DDX47 CHRM1 SLC25A34 MAK16 LOC100505841 C7orf25 CRB1 ZP2 EIF4A3 F2RL3 TSLIG3C RPL37 PNLIPRP1
PTX4 GMEB1 DUSP9 FSHB PSEN2 HDDC2 FAM50A TIGAR LIPH ZNF622 MATK RP1 SLC10A2 TRPC4 CDCA3 COPS5 BRAP DNAJC5G UBE2E2 KATNB1 PTOV1 F12 FEM1C CMPK2 POP5
MUC20 PPM1F TSNAXIP1 YJU2 RPL7L1 MAD2L1BP DYNLT4 MAPKAPK5 COQ10A CDK16 VPS13D TEX101 DKK1 ADIPOR1 MYMK LTA AVPR2 NKIRAS2 PGP KCNK16 NFYC RANBP3 SLC26A1 OVOL1 TFF2
ASB10 NACC1 ZNF750 AGXT2 CCDC83 RRP36 SPATA2 MYBPHL SLC5A1 NGDN KANSL2 TECTB DLST RHO HSPA9 CMIP POU2F3 UFSP1 PSAPL1 WDR37 RABGEF1 TCP11X2 LYST SS18L1 DMBX1
CCDC22 SSNA1 MYH7B CDKAL1 VPS72 GLP1R MRPS18C ACVR1B PHLPP1 DLD LY6E AQP2 EPHA4 TOX4 PSMB4 KLHL36 LYPD8 CRYBB2 NUP50 FURIN UTP14A BHLHE23 MAT1A NUDT15 CCDC110
HAND1 CLNS1A ATG7 SELENOV KPNA7 MASTL BMPR2 XAB2 FAM50B EQTN GPANK1 PRKRIP1 CER1 TEX22 TSSK2 RPGRIP1 GEMIN5 UBE2Q1 CIMAP1A LALBA PRDM4 UNC13B ZBTB43 TMEM217 ATF7IP2
NKPD1 GCNT3 ADAM2 ITK TRIM11 LRRC20 BPHL SDR39U1 OC90 UCHL5 NLGN2 JKAMP STK24 SAXO5 MRPS35 ATXN7L2 GFM1 SYMPK CYP2C18 CTDSP1 B4GALNT2 NANOS1 UBE2J1 REPS1 GET4
MINDY1 C4orf36 PLCB2 KCNC3 PAIP2B IPO7 PMPCA PRPF4 EIF6 MND1 TEX56P NKX2-1 SLC24A4 UBASH3A TCF21 NKX2-8 WNT8B ACOX1 GINS4 DRC11 NUP133 TMPRSS3 STYXL1 FOXG1 ATP5MF
GON4L C8orf74 ZNF703 PPP3R2 RPS7 EXOSC4 VPS37A KIF3B UROD PPM1G FEV HOXD12 ADGRB1 PHF5A TICRR COMMD9 SLC45A2 CLDN7 C5 PHLDA2 IFI35 CSNK1D KIAA0319L CTRC EVX1

Decreased expression (300):
PAIP2, H2BC10, CDK12, COMMD3, CCDC88A, SERF2, CACUL1, PHACTR2, VBP1, TRA2A, RPL10A, MBOAT7, SMARCB1, COL11A1, RPS8, MED28, MAPK1IP1L, CD81, TMED4, FAM32A, RPL23, CLTC, TNRC6A, NF1, ZMYM2,
RPL7, TMX3, H2BC11, DPY19L1, CFDP1, IL10RB, PAPOLA, DARS1, PRDX1, IST1, MIER2, RBM12, CHCHD2, EEF1B2, ZNF317, SNRPB2, C9orf40, LPCAT1, ZKSCAN3, RPN1, SOAT1, ZNF236, MAPDA, YLPM1, BRCC3,
RPL13A, TMEM184C, GID8, CSPP1, RBM17, ERGIC2, RCN1, H2BC17, VPS29, SHLD1, FKBP1A, GTF2H4, FAT1, WASF3, ZNF559-ZNF177, COL1A1, TSN, CSE1L, TBP, UHRF2, SELENOF, CLVS1, NSMCE1, NDUFA1, MORC4,
TM9SF2, DPYSL2, MPV17, PCGF6, MPC1, CNPY4, GLRX3, GGPS1, BBS1, VAPA, UBE2V2, SEC23A, CFAP298, ERGIC3, H2AZ2, C1GALT1C1, MRPL10, DEGS1, TRIM23, ZNF638, RAP2C, PSMC6, IMMP1L, IDUA, SMG7,
TMA7, RPS3, CCDC90B, ZFAND1, PIGC, CCNL2, LAMP1, NDFIP2, GIGYF2, MTTP, CXXC5, ZFAND6, POLH, NDFIP1, CD38, IREB2, PIGN, SSR3, RBBP5, EIF2AK3, SAR1B, ARL6, DNAAF10, EML4, H3C15,
VCAN, KANSL1L, ERBB3, MOB4, HMGXB3, PAIP1, TCF12, RHEB, RPL3, CNPY2, OGN, MAMDC2, RAN, HSF2, APP, FGFRL1, CAPZA1, SDHD, WASHC4, BLOC1S3, RBBP7, SDHAF3, ULK2, EIF1AY, PCM1,
VKORC1, PIAS2, MICALL1, GOLPH3L, SFPQ, DHX16, MYCBP2, ACTR6, KCTD3, YME1L1, THOC1, SRGAP2, NTPCR, WDR77, CHD2, RNF13, FUBP1, ZNF148, CNBP, TUBGCP4, EEF1A1, RPL38, NAGK, SERBP1, ZC3H7A,
DNAAF19, SRSF1, IFT25, STRN, SECTM1, TPST1, UBC, USP25, CCDC66, MCCC1, FXR1, CDC37L1, OPN1SW, PTEN, MDM4, CCNH, PPP2R5E, ZNF367, UBE2H, PABPC4, TRMT10A, TUSC3, MKKS, UBE3A, HS1BP3,
SOX5, PCOLCE, EIF2S2, NR1H3, UBN2, RCN2, GGCX, EMC1, COX15, GNS, MEOX1, CNOT7, BRWD3, ZEB2, NIPA1, NUDCD1, COL2A1, PHETA1, TXNRD2, ASAH1, TMCC1, SCRN3, SRSF6, TMEM170A, ZZEF1,
GMFB, PCED1A, SAR1A, KCTD14, ATP6V1D, CXorf38, TADA1, NUFIP2, WDR75, UBE2E1, MAGOHB, TTC14, RIOX2, CNOT2, ECM2, DMTF1, TMEM126A, CHMP4B, RAB8A, XPO1, STT3A, RNF145, LAMA2, PDPN, ORC4,
TMEM33, KDM5A, MCM4, CDK6, FUCA2, AFDN, MINPP1, SERPINE2, ACTG1, CYP20A1, UBE2B, ATP6V0B, CCNI, RXFP2, GPAT4, TMEM209, DCUN1D5, TXNDC12, KHDRBS3, LRRC4B, MANEA, FAM47A, PRPF31, IFT80, LMAN2L,
SS18, ACBD5, SRP19, APOD, CMC4, CPD, THG1L, LYRM2, RPLP0, MAB21L4, ZRSR2, TMEM183A, CP, RNF11, STX7, CRLF3, CUL4A, IDS, PLEKHA1, ANKFY1, LRRK1, ATG16L2, TMEM60, KDM4A, DNAAF9

Gene set: Diabetic Neuropathy_Sciatic Nerve_GSE11343
Study: GSE11343
Link: http://www.ncbi.nlm.nih.gov/geo/query/acc.cgi?acc=GSE11343
